# PMC4508061-pone.0132453.s001.pdf-1-SGK1 SGK1

Organism: Homo sapiens
Source: Enrichr library Rummagene kinases
Set type: gene sets mined from supplementary tables of open-access papers
Resource: https://rummagene.com/

Genes (38):
C8orf44-SGK3 MAP3K20 NUAK2 PLK2 SGK2 SGK3 SIK2 SLK SRC SRMS SRPK1 SRPK2 SRPK3 STK16 STK25 STK33 STK39 SYK TAOK2 TAOK3 TBK1 TEC TEK TLK1 TLK2
TSSK1A TSSK1B TSSK2 TTK TXK TYK2 TYRO3 VRK1 WEE1 WNK1 WNK2 WNK3 ZAP70

Study: PMC4508061
